Organism: Mus musculus
Source: miEAA, miRWalk GO mature

microRNAs (30):
- mmu-miR-26a-5p
- mmu-miR-297a-5p
- mmu-miR-15a-5p
- mmu-miR-301b-3p
- mmu-miR-136-5p
- mmu-miR-122-5p
- mmu-miR-19b-3p
- mmu-miR-324-3p
- mmu-miR-124-3p
- mmu-miR-362-5p
- mmu-miR-541-5p
- mmu-let-7b-5p
- mmu-miR-223-3p
- mmu-miR-101a-3p
- mmu-miR-34b-5p
- mmu-miR-7b-5p
- mmu-miR-143-3p
- mmu-miR-425-5p
- mmu-miR-24-3p
- mmu-miR-17-5p
- mmu-miR-199a-3p
- mmu-miR-340-5p
- mmu-mir-132
- mmu-miR-30e-5p
- mmu-miR-9-5p
- mmu-miR-758-3p
- mmu-miR-132-3p
- mmu-miR-16-5p
- mmu-miR-181a-5p
- mmu-miR-149-5p

microRNA set: GO0007612 learning
